Gene set: KIAA0748
Species: Homo sapiens
Database: Enrichr library BioPlex 2017
Set type: proteins that physically interact with the named protein or belong to its complex
Resource: http://bioplex.hms.harvard.edu/

Genes (11):
KCMF1, ITPR2, ITPR1, YWHAH, YWHAG, ITPR3, YWHAE, ITPRID2, BOK, YWHAB, YWHAZ
